GO term: vitamin E metabolic process
Species: Homo sapiens
Database: Gene Ontology annotations
Description: The chemical reactions and pathways involving vitamin E, tocopherol, which includes a series of eight structurally similar compounds. Alpha-tocopherol is the most active form in humans and is a powerful biological antioxidant.
Identifier: GO:0042360
Synonyms: tocopherol metabolic process; tocopherol metabolism; vitamin E metabolism
Parent terms: is a metabolic process
Aspect: biological process
Evidence codes: IBA biological aspect of ancestor; IDA direct assay; ISS sequence or structural similarity; TAS traceable author statement

Genes annotated directly (5):
- CYP4F12 (cytochrome P450 family 4 subfamily F member 12): involved in, ISS
- CYP4F2 (cytochrome P450 family 4 subfamily F member 2): involved in, IDA PMID:20861217
- NPC1L1 (NPC1 like intracellular cholesterol transporter 1): involved in, IDA PMID:28315682
- NQO1 (NAD(P)H quinone dehydrogenase 1): involved in, IDA PMID:9271353
- TTPA (alpha tocopherol transfer protein): involved in, TAS; IBA
